Organism: Homo sapiens
Source: CellMarker 2.0
Tissue: Spinal cord
Condition: normal

Marker genes (1):
- NEUROD6 (neuronal differentiation 6): experiment (PMID 34824203)

Cell type: Neuronal-like cell, Spinal cord
Papers: Interrogation of the microenvironmental landscape in spinal ependymomas reveals dual functions of tumor-associated macrophages. Nature communications 2021 (PMID 34824203)
